regulation of interleukin-10 production
Homo sapiens, Gene Ontology annotations

Any process that modulates the frequency, rate, or extent of interleukin-10 production.

Identifier: GO:0032653
Synonyms: regulation of IL-10 production
Parent terms: is a regulation of cytokine production
Regulates: regulates interleukin-10 production
Child terms with annotated genes: negative regulation of interleukin-10 production (22); positive regulation of interleukin-10 production (39)
Aspect: biological process
Evidence codes: IDA direct assay; IMP mutant phenotype

Genes annotated directly (2):
- CD47 (CD47 molecule): involved in, IMP (occurs in dendritic cell) PMID:11509594
- HLA-DRB1 (major histocompatibility complex, class II, DR beta 1): involved in, IDA PMID:20543955

Further genes annotated to more specific terms (58):
AGER BTK CD274 CD28 CD40LG CD46 CLEC7A DLL1 EBI3 F2RL1 FCGR2B FOXP3 HMGB1 HSPD1 IL12B IL13 IL23A IL23R IL27 IL27RA IL4 IL6 IL6ST INAVA IRF4
ISG15 JAK3 LGALS9 LILRA5 LILRB1 LILRB4 MIR106A MIR145 MIR194-1 MIR98 MIRLET7C NOD2 PDCD1LG2 PIBF1 PLCG2 PRKCZ PYCARD RAD21 RBM47 STAT3 SYK THBS1 TIGIT TLR4 TLR9
TNFRSF21 TNFSF4 TREM2 TRIB2 TSLP TYROBP VSIR XCL1
